# Sciatica

Organism: Homo sapiens
Source: Harmonizome dataset HuGE Navigator Gene-Phenotype Associations
Set type: phenotype
Association: gene-phenotype associations by automated GWAS curation
Measurement: genetic association by text-mining

Pain in the lower back and hip radiating in the distribution of the sciatic nerve. (Human Phenotype Ontology, HP_0011868)

Genes (29):
ADRA1A, ADRA2A, ADRA2C, BDNF, CHRM1, CNR1, COL9A2, COMT, DRD2, GABRA2, GABRB1, GCH1, GLRA1, HTR1A, HTR2A, IFNG, IL10, IL1A, IL1B, IL1RN, IL2, IL4, IL4R, IL6, MMP1,
OPRM1, SLC6A4, TAC1, TNF
